# purine nucleoside diphosphate metabolic process

Organism: Homo sapiens
Source: Harmonizome dataset GO Biological Process Annotations 2015
Set type: biological process

The chemical reactions and pathways involving purine nucleoside diphosphate, a compound consisting of a purine base linked to a ribose or deoxyribose sugar esterified with diphosphate on the sugar. (Gene Ontology, GO_0009135)

Genes (13):
AK5 AK9 GUK1 AK1 ENTPD1 AK3 NUDT16 ENTPD2 AMPD3 NUDT9 AK2 NUDT18 BAD

Link: http://amigo.geneontology.org/amigo/term/GO:0009135
